Organism: Bos taurus
Source: Gene Ontology annotations
Aspect: biological process
Evidence codes: IEA electronic annotation

Genes annotated directly (2):
- AGER (advanced glycosylation end-product specific receptor): involved in, IEA
- RIPK3 (receptor interacting serine/threonine kinase 3): involved in, IEA

Further genes annotated to more specific terms (30):
- LOC100336795 (UL16-binding protein 3)
- MR1 (major histocompatibility complex, class I-related)
- ULBP13 (UL16 binding protein 13)
- CD1E (CD1e molecule)
- ULBP17 (UL16-binding protein 17)
- CD1A (CD1a molecule)
- CYRIB (CYFIP related Rac1 interactor B)
- PTPRC (protein tyrosine phosphatase receptor type C)
- G3X7K3
- G3X693
- CD1D (CD1D antigen, d polypeptide)
- E1BI37
- ULBP21 (UL16 binding protein 21)
- STX7 (syntaxin 7)
- P13753
- LOC512672 (major histocompatibility complex, class I)
- IL23A (interleukin 23 subunit alpha)
- NCKAP1L (NCK associated protein 1 like)
- AZGP1 (alpha-2-glycoprotein 1, zinc-binding)
- BOLA-DRA (major histocompatibility complex, class II, DR alpha)
- G3N2K2
- FADD (Fas associated via death domain)
- KLRD1 (killer cell lectin-like receptor subfamily D, member 1)
- A0A3Q1NAG4
- BoLA (major histocompatibility complex, class I, A)
- IL12B (interleukin 12B)
- CD1B5 (T-cell surface glycoprotein CD1b-1-like)
- LOC783508 (UL16-binding protein 27-like)
- P13752
- NECTIN2 (nectin cell adhesion molecule 2)

GO term: regulation of T cell mediated cytotoxicity
Any process that modulates the frequency, rate, or extent of T cell mediated cytotoxicity.
Identifier: GO:0001914
Synonyms: regulation of T cell mediated apoptosis; regulation of T cell mediated cell death; regulation of T cell mediated cell killing; regulation of T lymphocyte mediated cytotoxicity; regulation of T-cell mediated apoptosis; regulation of T-cell mediated cell death
Parent terms: is a regulation of leukocyte mediated cytotoxicity; is a regulation of T cell mediated immunity
Regulates: regulates T cell mediated cytotoxicity
Child terms with annotated genes: negative regulation of T cell mediated cytotoxicity (3); positive regulation of T cell mediated cytotoxicity (27); regulation of T cell mediated cytotoxicity directed against tumor cell target (1); regulation of cytotoxic T cell degranulation (1)
